Organism: Homo sapiens
Source: Enrichr library Rummagene transcription factors
Set type: gene sets mined from supplementary tables of open-access papers
Resource: https://rummagene.com/

Genes (47):
PLEKHB1 SFRP2 STAT1 TFF3 QPRT ZG16 CA1 MET EREG AQP8 CXCL9 CXCL13 COL10A1 MGP ZEB1 TAGLN SPINK4 TWIST1 AXIN2 CA4 SFRP4 MUC2 LY6G6D FLNA ACSL6
PCSK1 TFF1 SLC4A4 CLDN8 SNAI2 KRT20 CFTR REG4 BHLHE41 IDO1 TOX CLCA4 IFIT3 ZEB2 CEL AREG MSRB3 GZMA BIRC3 CYP1B1 MS4A12 KRT23

Gene list: PMC6529539-41598 2019 43492 MOESM3 ESM.xls-Table S2a-Table S2a Normalised Log2 Data Of OriGene And Montpellier Samples Profiled Using The Standard Protocol Normalised To HKs RPL13a PPIA ZNF384 ZNF384
Study: PMC6529539
